GO term: negative regulation of RNA polymerase II transcription preinitiation complex assembly
Species: Homo sapiens
Database: Gene Ontology annotations
Description: Any process that stops, prevents, or reduces the frequency, rate or extent of RNA polymerase II transcriptional preinitiation complex assembly.
Identifier: GO:0017055
Synonyms: down regulation of RNA polymerase II transcriptional preinitiation complex assembly; down-regulation of RNA polymerase II transcriptional preinitiation complex assembly; downregulation of RNA polymerase II transcriptional preinitiation complex assembly; negative regulation of RNA polymerase II transcriptional pre-initiation complex assembly; negative regulation of RNA polymerase II transcriptional pre-initiation complex biosynthesis; negative regulation of RNA polymerase II transcriptional preinitiation complex assembly
Parent terms: is a negative regulation of protein-containing complex assembly; is a regulation of RNA polymerase II transcription preinitiation complex assembly; is a negative regulation of transcription initiation by RNA polymerase II
Regulates: negatively regulates RNA polymerase II preinitiation complex assembly
Aspect: biological process
Evidence codes: IDA direct assay; NAS non-traceable author statement

Genes annotated directly (4):
- HMGB1 (high mobility group box 1): involved in, IDA PMID:8006019
- THRA (thyroid hormone receptor alpha): involved in, IDA PMID:8524305
- DR1 (down-regulator of transcription 1): involved in, NAS PMID:11461703
- DRAP1 (DR1 associated protein 1): involved in, NAS PMID:11461703

Complexes and other annotated entities (1):
- Negative cofactor 2 transcriptional regulator complex: involved in, NAS PMID:11461703
